Organism: Bos taurus
Source: Gene Ontology annotations
Aspect: molecular function
Evidence codes: IBA biological aspect of ancestor

Genes annotated directly (1):
- MPST: enables, IBA

GO term: 3-mercaptopyruvate sulfurtransferase activity
Catalysis of the reaction: 2-oxo-3-sulfanylpropanoate + [thioredoxin]-dithiol = [thioredoxin]-disulfide + hydrogen sulfide + pyruvate + H+. Note that 2-oxo-3-sulfanylpropanoate is also known as 3-mercaptopyruvate.
Identifier: GO:0016784
Synonyms: 3-mercaptopyruvate sulphurtransferase activity; mercaptopyruvate sulfurtransferase activity
Parent terms: is a sulfurtransferase activity
